Organism: Homo sapiens
Source: Rat Genome Database disease ontology annotations
Evidence codes: EXP inferred from experiment; IDA direct assay; IEP expression pattern

Genes annotated directly (4):
- TNFSF8 (TNF superfamily member 8): EXP from CTD PMID:9058727
- IL1RN (interleukin 1 receptor antagonist): treatment, IEP PMID:9613675
- MAP2K1 (mitogen-activated protein kinase kinase 1): EXP from CTD PMID:24241536
- GPX1 (glutathione peroxidase 1): IDA PMID:8843970

Disease: hairy cell leukemia
A chronic lymphocytic leukemia that is characterized by over production of B cells (lymphocytes) by the bone marrow where the B cells appear hairy under a microscope.
Identifier: DOID:285
Synonyms: hairy cell leukemias; Leukemic Reticuloendothelioses; leukemic reticuloendotheliosis
Parent terms: is a chronic lymphocytic leukemia
